# histone H3K18 ubiquitin ligase activity

Organism: Rattus norvegicus
Source: Gene Ontology annotations
Aspect: molecular function
Evidence codes: ISO sequence orthology; ISS sequence or structural similarity

Catalysis of the transfer of a ubiquitin molecule to histone 3 at the lysine-18 residue.

Genes annotated directly (1):
- Uhrf1 (ubiquitin-like with PHD and ring finger domains 1): enables, ISS; ISO

Identifier: GO:0140248
Parent terms: is a histone H3 ubiquitin ligase activity
